# progressive myoclonus epilepsy 6

Organism: Rattus norvegicus
Source: Alliance of Genome Resources disease annotations
Evidence codes: IEA electronic annotation

A progressive myoclonus epilepsy characterized by onset of ataxia in the first years of life, followed by action myoclonus and seizures later in childhood, and loss of independent ambulation in the second decade that has material basis in homozygous or compound heterozygous mutation in the GOSR2 gene on chromosome 17q21.32.

Associated genes (1):
- Gosr2 (golgi SNAP receptor complex member 2): implicated via orthology, IEA based on BOS1 (Sce), GOSR2 (Hsa)

Identifier: DOID:0111449
Synonyms: EPM6; GOSR2-related progressive myoclonus ataxia; North Sea progressive myoclonus epilepsy; PME type 6; progressive myoclonic epilepsy 6; PROGRESSIVE MYOCLONIC EPILEPSY TYPE 6
Parent terms: is a autosomal recessive disease; is a progressive myoclonus epilepsy
